Organism: Caenorhabditis elegans
Source: Alliance of Genome Resources curated wild-type expression

Genes expressed here (5):
- fozi-1 (Formin-homology and zinc finger domains protein 1): (Nematoda Life Stage, immunohistochemistry) PMID:17138663
- hlh-8 (Twist-related protein): (Nematoda Life Stage, immunohistochemistry) PMID:9716413; (Nematoda Life Stage, in situ reporter) PMID:9716413
- let-381 (Forkhead box protein F): (Nematoda Life Stage, immunohistochemistry) PMID:20335356
- lin-12 (lin-12/Notch intracellular domain): (Nematoda Life Stage, in situ reporter) PMID:8647389
- mls-2 (Homeobox protein mls-2): (Nematoda Life Stage, immunohistochemistry) PMID:16107479

Structure: M.dlp
post-embryonic cell of pedigree M.dlp
Identifier: WBbt:0007165
Parent terms: is a post-embryonic cell
